Transcription factor: STO1 (Sto1p)
Organism: Saccharomyces cerevisiae
Source: TFLink, small- and large-scale evidence

Targets (660):
AAC1, AAC3, AAH1, ACB1, ACH1, ACO1, ACO2, ACP1, ACS2, ADD37, ADD66, ADE4, ADH6, ADR1, AFG1, AGE2, AIM17, AIM33, AIM45, AIR1, AKR2, ALB1, ALD6, ALE1, ALF1,
AMD2, ANB1, ANT1, APA2, AQR1, ARA1, ARA2, ARC35, ARG4, ARI1, ARO10, ARO9, ARP2, ASG7, ASH1, ATG19, ATG22, ATG39, ATO2, ATP11, ATP12, ATP14, ATP15, ATP16, ATP17,
ATP19, ATP2, ATP20, ATP25, ATP3, ATP4, ATP5, ATP7, AUS1, AYR1, BAG7, BAP3, BDH1, BMH1, BMS1, BMT5, BMT6, BNA4, BOL3, BOP2, BRX1, BSC1, BUD20, BUD22, BUD32,
BXI1, CAK1, CAP1, CAR2, CAT2, CCC1, CDC13, CDC21, CHD1, CIC1, CIN5, CLC1, CLD1, CLN1, CMC1, CMC2, CNS1, COR1, COS111, COX12, COX13, COX14, COX15, COX17, COX19,
COX20, COX4, COX5A, COX5B, COX6, COX7, COX8, COX9, CPR3, CPR4, CSR1, CSR2, CST6, CTS1, CUE4, CUP1-1, CUP1-2, CWP1, CWP2, CYC1, CYC7, CYT1, CYT2, DAK2, DAL2,
DAL7, DAN1, DBP2, DBP7, DBP8, DBP9, DBR1, DCS2, DDC1, DDR48, DEF1, DFM1, DGA1, DHR2, DIP2, DMA2, DNF2, DNM1, DOG2, DOT5, DOT6, DPH2, DPL1, DRS1, DSD1,
DSE1, DSE4, DSK2, DUG3, DUS3, EBP2, ECM16, EDS1, EFM5, EFM6, EHD3, ELG1, ENB1, ENP1, ENT3, ERB1, ERG11, ERG20, ERG26, ERG27, ERG28, ERJ5, ESA1, ESF2, ETT1,
FAA1, FAA4, FAF1, FBP1, FCY2, FDH1, FET3, FET4, FHN1, FIP1, FIT2, FIT3, FKH2, FLO10, FLO11, FMP10, FMP23, FMP33, FMP40, FRE4, FRE6, FSH1, FUS1, FZO1, GAL2,
GAL3, GAR1, GAT2, GCD10, GCN4, GCV1, GCV2, GCV3, GCY1, GDH1, GFD2, GGC1, GIC2, GLO1, GMH1, GOR1, GPG1, GPI11, GPP1, GPX1, GPX2, GRE2, GRE3, GRX1, GSC2,
GTO3, GUA1, GUP2, GUT2, HAP4, HAS1, HCA4, HEL2, HEM13, HES1, HHO1, HHT1, HMG1, HMS1, HMX1, HOF1, HOR7, HPF1, HSP12, HSP150, HSP26, HSP30, HSP31, HSP60, HSP78,
HST2, HUG1, HXT1, HXT10, HXT15, HXT17, HXT2, ICL2, ICT1, IDH1, IDI1, IDP1, IFH1, IGD1, IMG1, IMP2, IMP2', IMP3, IMP4, INM2, INO1, IPI1, IPI3, IPT1, ISU2,
ITR1, IZH4, JEN1, JHD2, JJJ3, KES1, KGD1, KGD2, KNH1, KNS1, KRE1, KRE6, KRI1, LAM4, LCP5, LEU2, LGE1, LIA1, LIP1, LPD1, LRP1, LTV1, MAD3, MAE1, MAL12,
MAL31, MAL32, MAM33, MBA1, MBF1, MCH4, MCP1, MDH1, MDH3, MDM35, MDM38, MEF2, MET2, MET3, MET6, MGA1, MIA40, MIC12, MIC19, MIC26, MIC60, MIX14, MIX17, MMF1, MOT1,
MOT2, MRD1, MRF1, MRH1, MRP1, MRP10, MRP21, MRP8, MRPL1, MRPL13, MRPL20, MRPL23, MRPL31, MRPL35, MRPL38, MRPL39, MRPL4, MRPL49, MRPL7, MRPL8, MRPS12, MRPS17, MRPS18, MRPS35, MRPS5,
MRPS9, MRX10, MRX12, MSA1, MSC6, MSD1, MSK1, MSN4, MSR1, MSS1, MSS51, MST1, MTC2, MTH1, MTR4, MUM3, MZM1, NAN1, NCE102, NCS2, NDE1, NDI1, NDT80, NET1, NIP7,
NIS1, NMD3, NNF1, NNF2, NNK1, NOC2, NOC3, NOG1, NOG2, NOP12, NOP13, NOP2, NPR1, NRG1, NRG2, NRP1, NUP42, OCA1, ODC1, OLE1, OM14, OPT2, OPY1, OSH3, PAH1,
PAI3, PAM17, PAP1, PCL1, PCL5, PCL7, PCL8, PCS60, PDB1, PDC1, PDC5, PDC6, PDH1, PDR1, PDR11, PDR15, PDR16, PET191, PET8, PEX11, PEX21, PEX30, PEX5, PFK26, PGA3,
PGM2, PHD1, PHM7, PHO11, PHO12, PHO3, PHO5, PHO90, PIC2, PIL1, PLB1, PMA2, PMP3, POA1, POG1, POP1, POR1, POX1, PPH21, PPM2, PRB1, PRE5, PRK1, PRM1, PRM8,
PRP28, PRR2, PRX1, PRY2, PSR2, PTK1, PTR2, PUN1, PUT2, PUT4, PWP1, QCR10, QCR2, QCR7, QCR8, QCR9, QDR1, QRI5, QRI7, RAP1, REA1, REC114, REE1, REX4, RFA2,
RFU1, RGI2, RHO3, RHO5, RIM11, RIM21, RIP1, RIX7, RKI1, RLP24, RLP7, RME1, RNR1, RNR2, RNR3, RNT1, ROT1, ROX1, RPA135, RPA43, RPF1, RPF2, RPN10, RPS15, RRB1,
RRD2, RRN11, RRN3, RRN7, RRP12, RRP14, RRP17, RRS1, RSM10, RSM19, RSM24, RSM7, RSN1, RTC3, RTC6, RTS3, RTT109, SAP185, SAT4, SBP1, SCO1, SCP1, SCS7, SCT1, SDC25,
SDH2, SDH5, SDH7, SDH8, SDP1, SEC14, SEC22, SED1, SEG2, SET5, SFA1, SFK1, SGA1, SHC1, SHM2, SHY1, SIA1, SIL1, SIS1, SLP1, SMA1, SMB1, SMF1, SMK1, SNA2,
SNO3, SNX3, SNZ2, SNZ3, SOD1, SOD2, SPA2, SPI1, SPP381, SPS22, SPT14, SPT16, SPT21, SQT1, SRL1, SRV2, SSC1, SSF1, SSU1, STF1, STL1, STO1, STR2, SUC2, SUL2,
SUT1, SUT2, SUV3, SVS1, SWI1, TDA4, TDH3, TEC1, TGS1, THI7, THI72, TIM10, TIM11, TIM13, TIM21, TIM8, TIP1, TIP20, TIR1, TIR2, TIR3, TIR4, TIS11, TMA10, TMC1,
TOM5, TOP1, TOS4, TOS6, TOS8, TPI1, TPK1, TPO4, TPS2, TRM11, TSC10, TSL1, TSR2, TSR4, TUF1, UBC4, UBC5, UBX6, UGA3, UGP1, ULI1, UPC2, UPS1, UPS2, URA3,
USV1, UTH1, UTP13, UTP14, UTP15, UTP21, UTP25, VHR2, VHS3, VPS33, VPS38, VPS52, VPS54, VRG4, VTS1, WHI2, WTM1, XBP1, YCP4, YDC1, YFH1, YGP1, YHB1, YNK1, YOX1,
YPT10, YRO2, YTP1, YVH1, ZAP1, ZDS2, ZIM17, ZPS1, ZRT1, ZWF1
